GO term: gene expression involved in extracellular matrix organization
Species: Mus musculus
Database: Gene Ontology annotations
Description: Any gene expression that is involved in extracellular matrix organization. Gene expression includes both transcription to produce an RNA transcript, and the translation of that mRNA into protein. Protein maturation is included in gene expression when required to form an active form of a product from an inactive precursor form.
Identifier: GO:1901148
Synonyms: expression of extracellular matrix proteins
Parent terms: is a gene expression; part of extracellular matrix organization
Aspect: biological process
Evidence codes: IMP mutant phenotype

Genes annotated directly (3):
- Dspp (dentin sialophosphoprotein): acts upstream of or within, IMP (occurs in ureteric bud) PMID:23900597
- Pbxip1 (pre B cell leukemia transcription factor interacting protein 1): acts upstream of or within, IMP (occurs in cartilage; has input Col2a1) PMID:30659184; IMP (occurs in cartilage; has input Acan) PMID:30659184
- Zfp469 (zinc finger protein 469): acts upstream of or within, IMP (has input Kera; has input Col1a1; has input Col1a2) PMID:34368841
